type 1 diabetes mellitus 5
Rattus norvegicus, Alliance of Genome Resources disease annotations

A type 1 diabetes mellitus that has material basis in mutation of the SUMO4 gene on chromosome 6q25.1.

Identifier: DOID:0110744
Synonyms: IDDM5; insulin-dependent diabetes mellitus 5; T1D5
Parent terms: is a type 1 diabetes mellitus
Evidence codes: IEA electronic annotation

Associated genes (1):
- LOC120095693 (small ubiquitin-related modifier 2-like): implicated via orthology, IEA based on SUMO4 (Hsa)
